# Norharman CTD 00000536

Organism: Homo sapiens
Source: Enrichr library DSigDB
Set type: genes related to a drug: targets, kinase assay hits, perturbation signatures and literature links
Resource: http://tanlab.ucdenver.edu/DSigDB/DSigDBv1.0/

Genes (12):
ABCB1, AHR, CYP1A1, CYP1A2, CYP1B1, CYP2B6, CYP2D6, CYP2E1, CYP3A4, KLK7, MAOB, ROCK2
